# metaphase chromosome alignment

Organism: Homo sapiens
Source: Harmonizome dataset GO Biological Process Annotations 2025
Set type: biological process
Association: gene-biological process associations from curated gene annotations
Measurement: association by literature curation

Genes (56):
NDC80 SKA3 VPS4A CUL3 PDCD6IP CENPE DCTN2 KIF14 SPDL1 CDC23 PINX1 EML4 SACK1D SEH1L CHMP7 MAP1S SPICE1 CEP55 NUP62 KIF18A CENPQ PIBF1 EML3 SKA1 KPNB1
KIF2C KIF2B SKA2 CENPF ZW10 CHMP5 CCNB1 BECN1 RRS1 CHMP2A ANKRD53 CHMP4C BOD1 KIFC1 KIF22 RAB11A CCDC66 RNF103-CHMP3 CHMP2B GMNN CDCA5 INCENP NUDC CHMP1A CHMP1B
VPS4B CHMP4B CHMP6 CDCA8 PSRC1 TRAPPC12

Link: http://amigo.geneontology.org/amigo/term/GO:0051310
